Virus Replication (Viru Repli)
Therapeutic Target Database, clinical trial target



Drugs by highest clinical status
Phase 3: CLS006 (inhibitor)
Phase 2: BTL-TML-001 (inhibitor); CLS003 (inhibitor)
